Aromatase deficiency ORPHA:91
Homo sapiens, Enrichr library Orphanet Augmented 2021

Set type: genes associated with a disease
Resource: http://www.orphadata.org/

Genes (101):
- APOC1 (apolipoprotein C1)
- PCOLCE2 (procollagen C-endopeptidase enhancer 2)
- CPZ (carboxypeptidase Z)
- GNGT1 (G protein subunit gamma transducin 1)
- UGGT2 (UDP-glucose glycoprotein glucosyltransferase 2)
- HNMT (histamine N-methyltransferase)
- ARHGAP18 (Rho GTPase activating protein 18)
- CYP19A1 (cytochrome P450 family 19 subfamily A member 1)
- SPP1 (secreted phosphoprotein 1)
- LVRN (laeverin)
- CD109 (CD109 molecule)
- XAGE3 (X antigen family member 3)
- PIR (pirin)
- PSG11 (pregnancy specific beta-1-glycoprotein 11)
- PDGFRL (platelet derived growth factor receptor like)
- DRAM1 (DNA damage regulated autophagy modulator 1)
- SERPINE1 (serpin family E member 1)
- IL36RN (interleukin 36 receptor antagonist)
- TCHHL1 (trichohyalin like 1)
- TATDN2P3 (TatD DNase domain containing 2 pseudogene 3)
- DAB2 (DAB adaptor protein 2)
- KCNA10 (potassium voltage-gated channel subfamily A member 10)
- KITLG (KIT ligand)
- XAGE2 (X antigen family member 2)
- CD163L1 (CD163 molecule like 1)
- GPC3 (glypican 3)
- IL36B (interleukin 36 beta)
- CD276 (CD276 molecule)
- PAGE4 (PAGE family member 4)
- LGALS16 (galectin 16)
- OR2F1 (olfactory receptor family 2 subfamily F member 1)
- CCDC162P (coiled-coil domain containing 162, pseudogene)
- GLDN (gliomedin)
- ECM1 (extracellular matrix protein 1)
- TIMP3 (TIMP metallopeptidase inhibitor 3)
- CSH2 (chorionic somatomammotropin hormone 2)
- DCSTAMP (dendrocyte expressed seven transmembrane protein)
- DIRC1 (disrupted in renal carcinoma 1)
- MRGPRX1 (MAS related GPR family member X1)
- HSD3B1 (hydroxy-delta-5-steroid dehydrogenase, 3 beta- and steroid delta-isomerase 1)
- MMP12 (matrix metallopeptidase 12)
- TECTB (tectorin beta)
- EPS8 (EGFR pathway substrate 8, signaling adaptor)
- TCHH (trichohyalin)
- SLCO6A1 (solute carrier organic anion transporter family member 6A1)
- OCSTAMP (osteoclast stimulatory transmembrane protein)
- CD63 (CD63 molecule)
- GPNMB (glycoprotein nmb)
- ITGB5 (integrin subunit beta 5)
- CGB3 (chorionic gonadotropin subunit beta 3)
- CSHL1 (chorionic somatomammotropin hormone like 1)
- GH2 (growth hormone 2)
- SHOX2 (SHOX homeobox 2)
- OSR2 (odd-skipped related transciption factor 2)
- CCL8 (C-C motif chemokine ligand 8)
- TMEM247 (transmembrane protein 247)
- PPIC (peptidylprolyl isomerase C)
- GPR78 (G protein-coupled receptor 78)
- CCL7 (C-C motif chemokine ligand 7)
- LYZL2 (lysozyme like 2)
- RAB13 (RAB13, member RAS oncogene family)
- CSH1 (chorionic somatomammotropin hormone 1)
- BPIFB6 (BPI fold containing family B member 6)
- DLX3 (distal-less homeobox 3)
- PRELID2P1 (PRELI domain containing 2 pseudogene 1)
- RPS3AP24 (RPS3A pseudogene 24)
- DMP1 (dentin matrix acidic phosphoprotein 1)
- PSG8 (pregnancy specific beta-1-glycoprotein 8)
- RAB7B (RAB7B, member RAS oncogene family)
- TIPE3 (TNF alpha induced protein 8 like 3)
- DSPP (dentin sialophosphoprotein)
- FN1 (fibronectin 1)
- SLC31A1 (solute carrier family 31 member 1)
- CALU (calumenin)
- MMP3 (matrix metallopeptidase 3)
- TMT1B (thiol methyltransferase 1B)
- NQO1 (NAD(P)H quinone dehydrogenase 1)
- PTCHD3P3 (patched domain containing 3 pseudogene 3)
- CTSL (cathepsin L)
- CYCSP6 (CYCS pseudogene 6)
- MMP19 (matrix metallopeptidase 19)
- IBSP (integrin binding sialoprotein)
- COL6A4P1 (collagen type VI alpha 4 pseudogene 1)
- STK3 (serine/threonine kinase 3)
- AC013410
- PPARG (peroxisome proliferator activated receptor gamma)
- LGALS13 (galectin 13)
- BAMBI (BMP and activin membrane bound inhibitor)
- NRP1 (neuropilin 1)
- P4HA2 (prolyl 4-hydroxylase subunit alpha 2)
- PROS1 (protein S)
- ADAM9 (ADAM metallopeptidase domain 9)
- PLPP3 (phospholipid phosphatase 3)
- FUCA2 (alpha-L-fucosidase 2)
- GDF15 (growth differentiation factor 15)
- LHFPL2 (LHFPL tetraspan subfamily member 2)
- AC002075
- QRSL1P1 (QRSL1 pseudogene 1)
- FRRS1 (ferric chelate reductase 1)
- MAPK6 (mitogen-activated protein kinase 6)
- CTHRC1 (collagen triple helix repeat containing 1)
